Organism: Mus musculus
Source: miEAA, miRWalk GO mature

microRNAs (6):
mmu-let-7b-5p mmu-mir-132 mmu-miR-132-3p mmu-miR-30a-3p mmu-miR-425-5p mmu-miR-9-5p

microRNA set: GO0045947 negative regulation of translational initiation
